Organism: Mus musculus
Source: Enrichr
Each entry lists genes associated with a phenotype.

Crkl, Egr2, Tbx1, Rdh10, Aldh1a2, Ptk7, Tfap2a, Arhgap35 (MP:0001100 abnormal vagus ganglion morphology)
Mecom, Nrg1, Neurog1 (MP:0001101 abnormal superior vagus ganglion morphology)
Lpin1, Lgi4, Sox10 (MP:0001105 abnormal PNS glial cell morphology)
Ngfr, Serpine2, Lama4, Pex10, Nrg1, Lpar1 (MP:0001107 decreased Schwann cell number)
Lrp2, Adamts1, Prkce, Cables1, Gpc3, Pgr, Acsl4, Cbl (MP:0001123 dilated uterus)
Chst8, Pcyt1b, Kit, Mcm9 (MP:0001128 ovary hyperplasia)
Kiss1, Ncoa3, Apc, Rab25, Fshr, Krt14, Gata5, Esr1 (MP:0001140 abnormal vagina epithelium morphology)
Ddr2, Kiss1, Lep, Fshr, Gata5, Egfr, Gnrh1, Tbx3 (MP:0001142 abnormal vagina orifice morphology)
Kit, Lepr, Gnrhr, Kiss1r, Lbr (MP:0001143 constricted vagina orifice)
Ar, Cyp11a1, Fgf10, Kiss1r (MP:0001159 absent prostate gland)
Hoxa10, Bmp4, Hoxa13 (MP:0001163 abnormal prostate gland anterior lobe morphology)
Mxi1, Nkx3-1, Serpinf1, Pten, Wdr77, Acp3 (MP:0001167 prostate gland epithelial hyperplasia)
Dynll1, Atmin, Rdh10, Fgf10 (MP:0001181 absent lungs)
Spag9, Kit, Mitf, Sox10, Ptpn6, Tyr, Pax3 (MP:0001189 absent skin pigmentation)
Il17ra, Cdsn, Lrig1, Il17re, Ptpn6 (MP:0001193 psoriasis)
Ercc2, Uros, Ercc8, Ercc6, Ro60, Polh (MP:0001202 skin photosensitivity)
Casp14, Gadd45a, E2f1, Hmgn1, Polh (MP:0001203 increased sensitivity to skin irradiation)
Cdkn1a, Thbs1, Cd47, Trp53 (MP:0001204 decreased sensitivity to skin irradiation)
Col1a1, Tbk1, Pinx1, Parp1 (MP:0001214 skin hyperplasia)
Rela, Ankrd1, Smn1, Slc27a4 (MP:0001220 epidermal necrosis)
Mc1r, Krt14, Relb (MP:0001224 abnormal keratinocyte apoptosis)
Krt1, Flg, Abca12, Chuk (MP:0001230 epidermal desquamation)
Chuk, Itgb4, Krt2, Plcd1, Irf6, Ikbkg, Krt10, Runx2 (MP:0001233 abnormal epidermis suprabasal layer morphology)
Kdf1, Jup, Chuk, Irf6, Sfn, Brca2, TP63 (MP:0001241 absent epidermis stratum corneum)
Porcn, Rxra, Apc, Ptch1, Hr, Dsc1 (MP:0001247 dermal cysts)
C8ORF44-SGK3, Cux1, Prss8, Atp7a (MP:0001278 kinked vibrissae)
C8ORF44-SGK3, Cux1, Liph, Hr, Dsg4, Atp7a, Egfr, Foxn1 (MP:0001279 wavy vibrissae)
Hr, Scarf1, Tgm3 (MP:0001280 loss of vibrissae)
Spink5, Ctnnb1, Gtf2ird1, CTSV, Foxn1 (MP:0001283 sparse vibrissae)
Maf, Bmp4, Foxe3, Pax6, Csk, Tfap2a (MP:0001288 abnormal lens induction)
Ednra, Mmp14, Ids (MP:0001296 macrophthalmia)
Chuk, Plg, Frem1 (MP:0001310 abnormal conjunctiva morphology)
Cstb, Adam17, Lmx1b, Egfr (MP:0001316 corneal scarring)
Col18a1, Egln3, Spns2, Pax6, Rab18, Rpe65 (MP:0001317 abnormal pupil morphology)
Maf, Cap2, Cryge (MP:0001320 small pupils)
Rybp, Sox2, Apaf1, Otx1, Dscam, Sav1 (MP:0001329 retina hyperplasia)
Pltp, Ctnnb1, Chd7, Nrtn, Gfra2, Cidea (MP:0001337 dry eyes)
Cecr2, Celsr1, Gab1, Scrib, Frem1, Egfr, Tfap2a, TP63 (MP:0001341 absent eyelids)
Prlr, Foxc1, Id3, Pax6, Ccr7 (MP:0001346 abnormal lacrimal gland morphology)
Ndst1, Otx1, Fign, Fgfr2 (MP:0001347 absent lacrimal glands)

Collection: MGI Mammalian Phenotype 2017
